Organism: Homo sapiens
Source: Enrichr library PhenGenI Association 2021
Set type: genes mapped to variants associated with a trait
Resource: https://www.ncbi.nlm.nih.gov/gap/phegeni

Genes (56):
- ACSL3 (acyl-CoA synthetase long chain family member 3)
- ASAH1 (N-acylsphingosine amidohydrolase 1)
- ATP5PB (ATP synthase peripheral stalk-membrane subunit b)
- C1orf162 (chromosome 1 open reading frame 162)
- C1orf94 (chromosome 1 open reading frame 94)
- CAMK2B (calcium/calmodulin dependent protein kinase II beta)
- CDK4P1 (cyclin dependent kinase 4 pseudogene 1)
- CELSR1 (cadherin EGF LAG seven-pass G-type receptor 1)
- CNTNAP5 (contactin associated protein family member 5)
- COBL (cordon-bleu WH2 repeat protein)
- COX20 (cytochrome c oxidase assembly factor COX20)
- EXT1 (exostosin glycosyltransferase 1)
- FAT1P1 (FAT atypical cadherin 1 pseudogene 1)
- FTLP17 (ferritin light chain pseudogene 17)
- GPR65 (G protein-coupled receptor 65)
- HECW2 (HECT, C2 and WW domain containing E3 ubiquitin protein ligase 2)
- HLA-DQA2 (major histocompatibility complex, class II, DQ alpha 2)
- IFNA8 (interferon alpha 8)
- IFNWP2 (interferon omega 1 pseudogene 2)
- IL1R1 (interleukin 1 receptor type 1)
- LINC00457 (long independently transcribed non-coding RNA 457)
- LOC101929413 (uncharacterized LOC101929413)
- LOC285889 (uncharacterized LOC285889)
- LRRC4C (leucine rich repeat containing 4C)
- MIR4500HG (MIR4500 host gene)
- MIR552 (microRNA 552)
- MTCO3P1 (MT-CO3 pseudogene 1)
- NPC1L1 (NPC1 like intracellular cholesterol transporter 1)
- NPM1P22 (nucleophosmin 1 pseudogene 22)
- NUDCD3 (NudC domain containing 3)
- NXPH1 (neurexophilin 1)
- OVGP1 (oviductal glycoprotein 1)
- PCM1 (pericentriolar material 1)
- PPP6R1 (protein phosphatase 6 regulatory subunit 1)
- PTPRN2 (protein tyrosine phosphatase receptor type N2)
- RPL18P8 (ribosomal protein L18 pseudogene 8)
- RPL31P17 (ribosomal protein L31 pseudogene 17)
- RPL34P3 (ribosomal protein L34 pseudogene 3)
- RPL37P8 (ribosomal protein L37 pseudogene 8)
- RPL39P23 (ribosomal protein L39 pseudogene 23)
- RPL9P19 (ribosomal protein L9 pseudogene 19)
- RPS11P1 (ribosomal protein S11 pseudogene 1)
- RPSAP53 (ribosomal protein SA pseudogene 53)
- RUNX1-IT1 (RUNX1 intronic transcript 1)
- SACS (sacsin molecular chaperone)
- SLC6A6 (solute carrier family 6 member 6)
- SMIM20 (small integral membrane protein 20)
- SPTBN5 (spectrin beta, non-erythrocytic 5)
- SRGAP3 (SLIT-ROBO Rho GTPase activating protein 3)
- STK35 (serine/threonine kinase 35)
- TGM3 (transglutaminase 3)
- TMEM177 (transmembrane protein 177)
- TRPM2 (transient receptor potential cation channel subfamily M member 2)
- TSN (translin)
- VAV2 (vav guanine nucleotide exchange factor 2)
- WDR77 (WD repeat domain 77)

Gene list: Interleukin-12
